# intracellular pH elevation

Organism: Homo sapiens
Source: miEAA, miRPathDB GO Biological process mature

microRNAs (2):
- hsa-miR-494-3p
- hsa-miR-7-5p
